Organism: Homo sapiens
Source: Enrichr library Cancer Cell Line Encyclopedia
Set type: genes highly expressed in a cancer cell line relative to other lines
Resource: https://portals.broadinstitute.org/ccle/home

Genes (103):
- ADAM21 (ADAM metallopeptidase domain 21)
- ADAMTS19 (ADAM metallopeptidase with thrombospondin type 1 motif 19)
- ADH1C (alcohol dehydrogenase 1C (class I), gamma polypeptide)
- ADRA2A (adrenoceptor alpha 2A)
- AKR1C4 (aldo-keto reductase family 1 member C4)
- ALDH1L1 (aldehyde dehydrogenase 1 family member L1)
- APCDD1 (APC down-regulated 1)
- ASCL2 (achaete-scute family bHLH transcription factor 2)
- ATP10B (ATPase phospholipid transporting 10B (putative))
- ATP6V1C2 (ATPase H+ transporting V1 subunit C2)
- AXIN2 (axin 2)
- BATF2 (basic leucine zipper ATF-like transcription factor 2)
- BCL2L14 (BCL2 like 14)
- BCL2L15 (BCL2 like 15)
- BRINP3 (BMP/retinoic acid inducible neural specific 3)
- BTBD16 (BTB domain containing 16)
- C19orf73 (chromosome 19 open reading frame 73)
- CAB39L (calcium binding protein 39 like)
- CALCB (calcitonin related polypeptide beta)
- CASP5 (caspase 5)
- CCDC24 (coiled-coil domain containing 24)
- CCDC40 (coiled-coil domain 40 molecular ruler complex subunit)
- CCN6 (cellular communication network factor 6)
- CD300LD-AS1 (CD300LD antisense RNA 1)
- CDX2 (caudal type homeobox 2)
- CFAP43 (cilia and flagella associated protein 43)
- CHST4 (carbohydrate sulfotransferase 4)
- CST1 (cystatin SN)
- CTNNB1 (catenin beta 1)
- CXCL3 (C-X-C motif chemokine ligand 3)
- CYP2C9 (cytochrome P450 family 2 subfamily C member 9)
- CYP4X1 (cytochrome P450 family 4 subfamily X member 1)
- DDIT4L (DNA damage inducible transcript 4 like)
- DIO3 (iodothyronine deiodinase 3)
- DISP1 (dispatched RND transporter family member 1)
- DMBT1 (deleted in malignant brain tumors 1)
- DNAAF11 (dynein axonemal assembly factor 11)
- DNAH10 (dynein axonemal heavy chain 10)
- DNAI4 (dynein axonemal intermediate chain 4)
- DPEP1 (dipeptidase 1)
- DYNLRB2 (dynein light chain roadblock-type 2)
- EDAR (ectodysplasin A receptor)
- EFCAB6 (EF-hand calcium binding domain 6)
- FAM3D (FAM3 metabolism regulating signaling molecule D)
- FGF19 (fibroblast growth factor 19)
- FUT2 (fucosyltransferase 2 (H blood group))
- FUT3 (fucosyltransferase 3 (Lewis blood group))
- GPA33 (glycoprotein A33)
- HOXB8 (homeobox B8)
- HOXB9 (homeobox B9)
- HSD11B2 (hydroxysteroid 11-beta dehydrogenase 2)
- IL12RB2 (interleukin 12 receptor subunit beta 2)
- IL1R2 (interleukin 1 receptor type 2)
- INSC (INSC spindle orientation adaptor protein)
- KCNV1 (potassium voltage-gated channel modifier subfamily V member 1)
- KLK10 (kallikrein related peptidase 10)
- KLK7 (kallikrein related peptidase 7)
- KRT31 (keratin 31)
- LENG9 (leukocyte receptor cluster member 9)
- LGR6 (leucine rich repeat containing G protein-coupled receptor 6)
- LOC100134229
- LOC100505592
- LOC339400
- LRRC66 (leucine rich repeat containing 66)
- LTB4R2 (leukotriene B4 receptor 2)
- LYG1 (lysozyme g1)
- MT3 (metallothionein 3)
- MT4 (metallothionein 4)
- MUC1 (mucin 1, cell surface associated)
- MUCL1 (mucin like 1)
- NDNF (neuron derived neurotrophic factor)
- NKD1 (NKD inhibitor of Wnt signaling pathway 1)
- ODAM (odontogenic, ameloblast associated)
- OPRM1 (opioid receptor mu 1)
- PCCA (propionyl-CoA carboxylase subunit alpha)
- PFKFB2 (6-phosphofructo-2-kinase/fructose-2,6-biphosphatase 2)
- PHGR1 (proline, histidine and glycine rich 1)
- PLEKHS1 (pleckstrin homology domain containing S1)
- PRR9 (proline rich 9)
- PTGER2 (prostaglandin E receptor 2)
- RASL11A (RAS like family 11 member A)
- RPTN (repetin)
- SAXO5 (stabilizer of axonemal microtubules 5)
- SCYL3 (SCY1 like pseudokinase 3)
- SHH (sonic hedgehog signaling molecule)
- SLC35D3 (solute carrier family 35 member D3)
- SLC5A1 (solute carrier family 5 member 1)
- SLC6A14 (solute carrier family 6 member 14)
- SLC6A20 (solute carrier family 6 member 20)
- SNHG28 (small nucleolar RNA host gene 28)
- SPINK4 (serine peptidase inhibitor Kazal type 4)
- SREBF1 (sterol regulatory element binding transcription factor 1)
- STYXL2 (serine/threonine/tyrosine interacting like 2)
- SULT1E1 (sulfotransferase family 1E member 1)
- SUPT4H1 (SPT4 homolog, DSIF elongation factor subunit)
- TCTN2 (tectonic family member 2)
- TDRD6 (tudor domain containing 6)
- TGFB3 (transforming growth factor beta 3)
- TLR5 (toll like receptor 5)
- TRIM31 (tripartite motif containing 31)
- USF1 (upstream transcription factor 1)
- VSNL1 (visinin like 1)
- ZMYND12 (zinc finger MYND-type containing 12)

Gene set: SNU407 LARGE INTESTINE
